absent enteric neurons
Mus musculus, Mouse Genome Informatics, Mammalian Phenotype annotations of single-gene genotypes

absence of the neurons that innervate the esophagus, stomach, small and large bowel

Identifier: MP:0001048
Synonyms: absence of enteric neurons
Parent terms: is a abnormal enteric neuron morphology

Genes whose perturbation gives this phenotype (9):
- Ascl1 (achaete-scute family bHLH transcription factor 1): Ascl1<tm1And>/Ascl1<tm1And> PMID:8221886
- Ece1 (endothelin converting enzyme 1): Ece1<tm1Reh>/Ece1<tm1Reh> PMID:9449665
- Edn3 (endothelin 3): Edn3<tm1Ywa>/Edn3<tm1Ywa> PMID:8001160
- Ednrb (endothelin receptor type B): Ednrb<s-l>/Ednrb<s-l> PMID:5917257
- Gdnf (glial cell line derived neurotrophic factor): Gdnf<tm1Bbd>/Gdnf<tm1Bbd> PMID:8657306; Gdnf<tm2Bbd>/Gdnf<tm2Bbd> PMID:8657306; Gdnf<tm1Lmgd>/Gdnf<tm1Lmgd> PMID:8657307; 1 more
- Gfra1 (glial cell line derived neurotrophic factor family receptor alpha 1): Gfra1<tm1Rosl>/Gfra1<tm1Rosl> PMID:9697851; Gfra1<tm3Jmi>/Gfra1<tm3Jmi> PMID:15541311
- Ihh (Indian hedgehog): Ihh<tm1Amc>/Ihh<tm1Amc> PMID:10821773
- Ret (ret proto-oncogene): Ret<tm1Cos>/Ret<tm1Cos> PMID:7595168; Ret<tm1Jmi>/Ret<tm1Jmi> PMID:11641220; Ret<tm1Cti>/Ret<tm1Cti> PMID:16565500; 5 more
- Sall4 (spalt like transcription factor 4): Sall4<tm1Brd>/Sall4<+> PMID:17216607
